ethylisopropylamiloride
Homo sapiens, Harmonizome dataset CTD Gene-Chemical Interactions

Link: http://ctdbase.org/detail.go?type=chem&acc=C039614
Set type: chemical
Association: gene-chemical associations by manual literature curation
Measurement: association by literature curation

Genes (18):
- IL1B (interleukin 1 beta)
- AOC1 (amine oxidase copper containing 1)
- COL1A1 (collagen type I alpha 1 chain)
- IL12B (interleukin 12B)
- SRSF3 (serine and arginine rich splicing factor 3)
- PTGS2 (prostaglandin-endoperoxide synthase 2)
- SMN2 (survival of motor neuron 2, centromeric)
- NFKB1 (nuclear factor kappa B subunit 1)
- ALB (albumin)
- CXCL8 (C-X-C motif chemokine ligand 8)
- CYP1B1 (cytochrome P450 family 1 subfamily B member 1)
- CYP1A1 (cytochrome P450 family 1 subfamily A member 1)
- RELA (RELA proto-oncogene, NF-kB subunit)
- CCL2 (C-C motif chemokine ligand 2)
- CYP1A2 (cytochrome P450 family 1 subfamily A member 2)
- VEGFA (vascular endothelial growth factor A)
- SLC9A1 (solute carrier family 9 member A1)
- IFNG (interferon gamma)
